Compound: PD232132
Species: Homo sapiens
Database: Probes & Drugs

Targets (9):
- NPC1 (NPC intracellular cholesterol transporter 1): biochemical pActivity 6.3
- SMN1 (survival of motor neuron 1, telomeric): biochemical pActivity 5.2
- RELA (RELA proto-oncogene, NF-kB subunit): biochemical pActivity 5.54
- RAB9A (RAB9A, member RAS oncogene family): biochemical pActivity 6.05
- AMPC: biochemical pActivity 4.75
- NFKB2 (nuclear factor kappa B subunit 2): biochemical pActivity 5.54
- LEF: biochemical pActivity 5.1
- NFKB1 (nuclear factor kappa B subunit 1): biochemical pActivity 5.54
- TP53 (tumor protein p53): biochemical pActivity 4.9
